GO term: negative regulation of toll-like receptor 4 signaling pathway
Species: Mus musculus
Database: Gene Ontology annotations
Description: Any process that stops, prevents, or reduces the frequency, rate, or extent of toll-like receptor 4 signaling pathway.
Identifier: GO:0034144
Synonyms: negative regulation of TLR4 signaling pathway; negative regulation of toll-like receptor 4 signalling pathway
Parent terms: is a negative regulation of immune system process; is a negative regulation of signal transduction; is a regulation of toll-like receptor 4 signaling pathway
Regulates: negatively regulates toll-like receptor 4 signaling pathway
Aspect: biological process
Evidence codes: IBA biological aspect of ancestor; IDA direct assay; IEA electronic annotation; IMP mutant phenotype; ISO sequence orthology; ISS sequence or structural similarity

Genes annotated directly (12):
- Trem2 (triggering receptor expressed on myeloid cells 2): involved in, IDA (occurs in striatum) PMID:29407460; IMP (occurs in mature microglial cell; part of negative regulation of neuroinflammatory response) PMID:31134514
- Mfhas1 (malignant fibrous histiocytoma amplified sequence 1): involved in, ISS; IEA; ISO
- Acod1 (aconitate decarboxylase 1): involved in, IDA PMID:23609450
- Dab2ip (disabled 2 interacting protein): involved in, ISS; IEA; ISO
- Sqstm1 (sequestosome 1): involved in, IEA; ISO
- Lyn (Lyn proto-oncogene, Src family tyrosine kinase): involved in, IMP PMID:20385881
- Nr1d1 (nuclear receptor subfamily 1, group D, member 1): involved in, IEA; ISO
- Trim32 (tripartite motif-containing 32): acts upstream of or within, ISO | involved in, IEA; ISO
- Tax1bp1 (Tax1 (human T cell leukemia virus type I) binding protein 1): involved in, IEA; ISO
- Rab7b (RAB7B, member RAS oncogene family): involved in, IMP PMID:17395780
- Bpifb1 (BPI fold containing family B, member 1): involved in, IBA; IEA; ISO
- Ticam2 (TIR domain containing adaptor molecule 2): involved in, ISO
